Organism: Sus scrofa
Source: Gene Ontology annotations
Aspect: biological process
Evidence codes: IEA electronic annotation; IGI genetic interaction; ISS sequence or structural similarity

Genes annotated directly (2):
- SOX9 (SRY-box transcription factor 9): involved in, IEA; ISS
- ROCK2 (Rho associated coiled-coil containing protein kinase 2): involved in, IGI with UniProtKB:I3LFH3 (occurs in aortic valve; part of aortic valve morphogenesis) PMID:26634652

Genes annotated directly: involved in, IEA (5):
- CDON (cell adhesion associated, oncogene regulated)
- HEY2 (hes related family bHLH transcription factor with YRPW motif 2)
- GAS6 (growth arrest specific 6)
- TGFB1 (transforming growth factor beta 1)
- NOTCH1 (notch receptor 1)

Further genes annotated to more specific terms (10):
- A0A8W4FHE4
- AHSG (alpha 2-HS glycoprotein)
- ASPN (asporin)
- CCR1 (C-C motif chemokine receptor 1)
- FGF23 (fibroblast growth factor 23)
- GREM1 (gremlin 1, DAN family BMP antagonist)
- PTK2B (protein tyrosine kinase 2 beta)
- RFLNA (refilin A)
- RFLNB (refilin B)
- SRGN (serglycin)

GO term: negative regulation of biomineral tissue development
Any process that stops, prevents, or reduces the frequency, rate or extent of biomineral tissue development, the formation of hard tissues that consist mainly of inorganic compounds.
Identifier: GO:0070168
Parent terms: is a negative regulation of developmental process; is a regulation of biomineral tissue development
Regulates: negatively regulates biomineral tissue development
Child terms with annotated genes: negative regulation of bone mineralization (9); negative regulation of tooth mineralization (2)
